PMC10363146-41598 2023 38681 MOESM1 ESM.pdf-451-ZNF80 ZNF80
Homo sapiens, Enrichr library Rummagene transcription factors

Study: PMC10363146
Set type: gene sets mined from supplementary tables of open-access papers
Resource: https://rummagene.com/

Genes (30):
- ADGRG4 (adhesion G protein-coupled receptor G4)
- ANK1 (ankyrin 1)
- APOLD1 (apolipoprotein L domain containing 1)
- BAX (BCL2 associated X, apoptosis regulator)
- FCGR2A (Fc gamma receptor IIa)
- FCGR2B (Fc gamma receptor IIb)
- FCGR2C (Fc gamma receptor IIc (gene/pseudogene))
- FKBP1A (FKBP prolyl isomerase 1A)
- FKBP1C (FKBP prolyl isomerase family member 1C)
- HNRNPA0 (heterogeneous nuclear ribonucleoprotein A0)
- HYOU1 (hypoxia up-regulated 1)
- IGFLR1 (IGF like family receptor 1)
- IL33 (interleukin 33)
- KCNH2 (potassium voltage-gated channel subfamily H member 2)
- LEFTY2 (left-right determination factor 2)
- MSL1 (MSL complex subunit 1)
- NEDD9 (neural precursor cell expressed, developmentally down-regulated 9)
- OR10V1 (olfactory receptor family 10 subfamily V member 1)
- PIGT (phosphatidylinositol glycan anchor biosynthesis class T)
- SLC15A3 (solute carrier family 15 member 3)
- SLC16A8 (solute carrier family 16 member 8)
- TMEM132A (transmembrane protein 132A)
- TNFRSF10A (TNF receptor superfamily member 10a)
- TNFRSF10B (TNF receptor superfamily member 10b)
- TNFRSF10C (TNF receptor superfamily member 10c)
- TNFRSF10D (TNF receptor superfamily member 10d)
- TOX2 (TOX high mobility group box family member 2)
- TPM3 (tropomyosin 3)
- VIPR2 (vasoactive intestinal peptide receptor 2)
- ZNF597 (zinc finger protein 597)
